# protein kinase activity

Organism: Danio rerio
Source: Gene Ontology annotations
Aspect: molecular function
Evidence codes: IBA biological aspect of ancestor; IDA direct assay; IEA electronic annotation; IGI genetic interaction; IMP mutant phenotype; ISS sequence or structural similarity

Catalysis of the phosphorylation of an amino acid residue in a protein, usually according to the reaction: a protein + ATP = a phosphoprotein + ADP.

Genes annotated directly (13):
- dapk3 (death associated protein kinase 3): enables, IDA PMID:24983477; IEA
- spega (striated muscle enriched protein kinase a): enables, IEA; IBA; ISS PMID:15185077
- cdk8 (cyclin dependent kinase 8): enables, IEA; ISS
- pak1 (p21 protein (Cdc42/Rac)-activated kinase 1): enables, IMP PMID:27910850; IEA
- bub1ba (BUB1 mitotic checkpoint serine/threonine kinase Ba): enables, IBA
- dclk2a (doublecortin like kinase 2a): enables, IDA PMID:17498644; IEA
- bsk146 (brain specific kinase 146): enables, IDA PMID:16403448; IEA
- grk3 (G protein-coupled receptor kinase 3): enables, IGI with smo PMID:18815277; IEA
- cdkl1 (cyclin dependent kinase like 1 (CDC2 related kinase)): enables, IDA PMID:21747697; IEA
- coq8aa (coenzyme Q8A, genome duplicate a): enables, ISS
- stk3 (serine/threonine kinase 3 (STE20 homolog, yeast)): enables, ISS
- coq8b (coenzyme Q8B): enables, ISS
- fyna (FYN proto-oncogene, Src family tyrosine kinase a): enables, IDA PMID:16112104; IEA

Genes annotated directly: enables, IEA (490):
ulk2, mast1a, csnk1g2a, zmp:0000000653, tie1, cdk20, pimr179, csnk1db, trioa, ek1, plk2a, cdk6, rps6ka3a, map3k13, erbb3b, prkcaa, itk, mapk7, pimr148, raf1a, dclk1a, kdr, pdgfra, wu:fc43d05, zgc:86598,
bmpr1ab, mylk4a, tnk2a, srpk2, pimr140, txk, pimr48, pimr71, unm_sa1261, map3k7, map3k20a, mark4b, ntrk2b, acvr2ab, tesk1b, si:ch211-1i11.3, snrka, pimr129, si:ch73-40a2.1, pimr55, tnk1, bmpr1ba, pimr211, kitb, pimr124,
mapk10, prkg1l, si:dkey-8e10.3, pimr100, csnk2a1, map2k4b, fgfr1a, yrk, mknk1, pimr81, ror1, vrk1, prkacaa, hunk, ros1, mark2b, mark2a, prkd2, si:ch211-171h4.3, sik2a, atr, pkn1b, blk, hipk3a, abl1,
styk1b, pbk, si:ch211-220i18.4, dapk1, gucy2d, ephb3a, map2k6, tyro3, map3k15, cdk4, prkchb, brsk1b, rps6kb1a, epha4a, dyrk1ab, myo3a, pimr117, pimr67, map3k1, grk4, acvr1bb, stk36, src, acvr1ba, wnk2,
mapk9, ptk6a, taok1a, tgfbr2l, rps6ka5, tlk1a, chuk, fynb, epha4l, nek10, wnk1a, wnk4a, trpm7, limk1b, csnk2a2b, gucy2f, pimr210, prkcab, pimr93, dyrk1b, lmtka, prkcea, pkn3, tex14, map2k4a,
pimr153, brsk2a, tyk2, hipk1b, rock2a, rps6kal, camk2b2, grk7b, mst1ra, igf1ra, pimr131, chek2, plk4, cdk12, taok2b, peak1, pimr141, ddr2l, nek9, limk2, camk2a, fer, ephb4a, tnk2b, nek8,
rps6ka2, zmp:0000000881, phkg1b, pimr46, lmtk3, tnikb, slkb, bmp2k, igf1rb, si:dkey-112g5.3, map3k14b, mark1, axl, csf1ra, pimr51, grk7a, si:ch211-27e6.1, wee2, ulk1b, pimr167, pimr66, cdk9, nek7, dclk3, nim1kb,
pimr142, gucy2ca, cita, ryk, alk, ksr1b, btk, kita, pimr47, pimr172, ddr1, cdc7, tp53rk, irak4, rps6ka1, nuak2, prkci, pimr130, camk2d1, pimr158, stk38l, camk2g2, cdk19, map3k4, prkceb,
ephb6, srpk3, si:ch211-122l14.5, si:ch73-206d17.1, jak3, melk, pimr94, pimr136, pimr115, pimr199, stk17a, nek5, ikbkb, eif2ak1, epha3, cdk16, srms, cdk13, camkk2, dyrk4, erbb4a, tesk1a, cdk18, mast3b, erbb3a,
syk, tlk1b, nek6, myo3b, camk1gb, ephb1, pimr50, camk1b, rps6ka3b, pimr151, prkcbb, dstyk, pskh1, ern1, clk4a, pimr58, pimr147, acvrl1, pimr80, gsk3ba, cdk15, sik1, hipk2, taok3a, pimr138,
camk1a, ntrk3b, wnk3, prkaa1, mst1rb, nuak1a, pkn2b, camk2d2, nlk2, si:ch211-167j9.5, mapk3, abl2, lrrk1, bckdk, dapk2b, pimr154, pimr127, cdc42bpb, pimr95, tlk2, ntrk3a, map3k5, rps6ka4, ttn.1, acvr1l,
rock2b, acvr2aa, clk4b, csnk2a4, mylk4b, si:dkey-37g12.1, dclk2b, pimr64, hck, ptk2ab, prkd4, prkg1a, pimr123, mapk8b, map3k19, cdc42bpaa, gc2, pdgfrb, ddr2b, mylk3, tnni3k, flt4, pimr133, prkcg, pimr214,
prkg2, wnk4b, camk2b1, insra, pimr145, fgfr4, si:zfos-2326c3.2, stk33, prkacba, pimr120, pimr135, mark3a, pimr82, ephb2a, si:dkey-240h12.4, kalrna, mylk2, epha2b, pimr213, ptk2ba, ddr2a, gsk3aa, pimr150, pimr193, pimr54,
pimr109, tnika, hipk1a, mast1b, sik2b, ltk, cdk21, brsk2b, ripk4, tek, ptk7b, si:dkey-192d15.2, pim3, pimr132, prkg1b, ephb4b, si:dkey-265c15.9, pask, nrbp2a, si:ch211-195b13.1, jak1, grk5, pkn1a, braf, si:dkey-58i8.5,
ern2, fgfr2, pimr146, pimr134, pimr68, pimr118, mylk5, prkg2l, lmtkb, csnk1g1, chek1, camk2g1, map3k20b, ror2, grk6, gucy2cb, map3k10, ttk, pnck, mark3b, vrk2, nrbp2b, matk, si:ch73-60h1.1, ripk3,
lats2, dapk2a, epha4b, gucy2g, prkaa2, si:ch73-122k23.1, pimr169, plk3, acvr1c, stk40, si:ch73-383l1.1, pdk2a, irak1, raf1b, map3k8, mink1, slka, npr1b, csnk1da, zgc:162952, mastl, mertka, pimr52, srpk1b, pdk3a,
si:dkey-58b18.7, nim1ka, pimr157, cdc42bpab, prpf4ba, pimr119, triob, prkg3, eif2ak3, taok2a, csnk1g2b, camkk1a, cdk11b, pimr84, sgk1, mark4a, nuak1b, mast2, kdrl, cdk14, aak1a, wee1, rock1, epha8, nek11,
tgfbr2b, map3k14a, prkx, taok1b, si:rp71-1l17.1, ephb3b, wnk1b, fgfr1b, map3k12, dyrk3, ephb2b, mast4, prkd3, yes1, gak, pdk1, epha7, acvr2bb, npr2, ntrk1, eif2ak4, npr1a, pimr156, lrrk2, pimr65,
cdk17, styk1a, akt3b, sik3, sgk2b, ntrk2a, pkn2a, pomk, si:ch73-340m8.2, clk2a, erbb4b, prkcdb, frk, mast3a, zgc:113162, uhmk1, pik3r4, csf1rb, fes, pim2, tec, prkd1, prkcq, dyrk2, pimr144,
aak1b, stk38b, pimr63, tgfbr2a, fgfr3, map3k9, sbk1, map3k21, hipk3b, aurkb, obscna, pimr175, brsk1a, epha6, cdk10

Genes annotated directly: enables, IEA; IBA (12):
bub1, grk5l, ksr1a, ksr2, lmtk2, mylka, mylkb, nek1, pdik1l, riok2, rskrb, spegb

Shown not to apply (3):
- coq8aa : enables, ISS
- coq8b : enables, ISS
- rps6kc1 (ribosomal protein S6 kinase B1): enables, IBA

Further genes annotated to more specific terms (87):
- dcaf1 (ddb1 and cul4 associated factor 1)
- taok3b (TAO kinase 3b)
- prkar1b (protein kinase, cAMP-dependent, regulatory, type I, beta)
- nrp1a (neuropilin 1a)
- atm (ATM serine/threonine kinase)
- pkdccb (protein kinase domain containing, cytoplasmic b)
- bcr (BCR activator of RhoGEF and GTPase)
- pimr190 (Pim proto-oncogene, serine/threonine kinase, related 190)
- ttbk1b (tau tubulin kinase 1b)
- zgc:158659 (zgc:158659)
- kalrnb (kalirin RhoGEF kinase b)
- si:dkey-91m11.5 (si:dkey-91m11.5)
- taf1 (TAF1 RNA polymerase II, TATA box binding protein (TBP)-associated factor)
- map4k3a (mitogen-activated protein kinase kinase kinase kinase 3a)
- map3k22 (mitogen-activated protein kinase kinase kinase 22)
- si:dkey-93l1.6 (si:dkey-93l1.6)
- smg1 (SMG1 nonsense mediated mRNA decay associated PI3K related kinase)
- gdnfa (glial cell derived neurotrophic factor a)
- ttbk1a (tau tubulin kinase 1a)
- vrk3 (VRK serine/threonine kinase 3)
- pikfyve (phosphoinositide kinase, FYVE finger containing)
- si:ch211-250g4.3 (si:ch211-250g4.3)
- si:rp71-17i16.5 (si:rp71-17i16.5)
- stk25b (serine/threonine kinase 25b)
- fjx1 (four-jointed box kinase 1)
- map4k5 (mitogen-activated protein kinase kinase kinase kinase 5)
- haspin (histone H3 associated protein kinase)
- mapk15 (mitogen-activated protein kinase 15)
- si:ch211-285c6.3 (si:ch211-285c6.3)
- fam20ca (FAM20C golgi associated secretory pathway kinase a)
- stk25a (serine/threonine kinase 25a)
- pimr201 (Pim proto-oncogene, serine/threonine kinase, related 201)
- si:ch211-151m7.3 (si:ch211-151m7.3)
- si:ch211-198e20.10 (si:ch211-198e20.10)
- fastk (Fas activated serine/threonine kinase)
- alpk2 (alpha kinase 2)
- alpk1 (alpha kinase 1)
- nme2b.1 (NME/NM23 nucleoside diphosphate kinase 2b, tandem duplicate 1)
- fgfr1bl (fibroblast growth factor receptor 1b, like)
- nme7 (NME/NM23 family member 7)
- rap1b (RAP1B, member of RAS oncogene family)
- gfra1a (gdnf family receptor alpha 1a)
- caskb (calcium/calmodulin dependent serine protein kinase b)
- baz1b (bromodomain adjacent to zinc finger domain, 1B)
- mtmr8 (myotubularin related protein 8)
- pak5 (p21 protein (Cdc42/Rac)-activated kinase 5)
- map4k1 (mitogen-activated protein kinase kinase kinase kinase 1)
- si:ch211-57m13.9 (si:ch211-57m13.9)
- pimr188 (Pim proto-oncogene, serine/threonine kinase, related 188)
- pik3ca (phosphatidylinositol-4,5-bisphosphate 3-kinase, catalytic subunit alpha)
- alpk3a (alpha kinase 3a)
- map3k2 (mitogen-activated protein kinase kinase kinase 2)
- si:dkey-80c24.1 (si:dkey-80c24.1)
- caska (calcium/calmodulin dependent serine protein kinase a)
- eng (endoglin)
- obscnb (obscurin, cytoskeletal calmodulin and titin-interacting RhoGEF b)
- stk39 (serine threonine kinase 39)
- gsk3bb (glycogen synthase kinase 3 beta, genome duplicate b)
- mapk14b (mitogen-activated protein kinase 14b)
- map4k3b (mitogen-activated protein kinase kinase kinase kinase 3b)
- citb (citron rho-interacting serine/threonine kinase b)
- camkvb (CaM kinase like vesicle associated b)
- abr (ABR activator of RhoGEF and GTPase)
- prkdc (protein kinase, DNA-activated, catalytic subunit)
- pik3cg (phosphatidylinositol-4,5-bisphosphate 3-kinase, catalytic subunit gamma)
- fam20cb (FAM20C golgi associated secretory pathway kinase b)
- mapk13 (mitogen-activated protein kinase 13)
- si:dkey-211e20.8 (si:dkey-211e20.8)
- map3k3 (mitogen-activated protein kinase kinase kinase 3)
- eef2k (eukaryotic elongation factor 2 kinase)
- stk24b (serine/threonine kinase 24b (STE20 homolog, yeast))
- pak6b (p21 protein (Cdc42/Rac)-activated kinase 6b)
- ttbk2a (tau tubulin kinase 2a)
- mtor (mechanistic target of rapamycin kinase)
- pak6a
- si:ch211-217i17.1 (si:ch211-217i17.1)
- si:ch73-212p10.2 (si:ch73-212p10.2)
- alpk3b (alpha kinase 3b)
- si:ch211-165a10.2 (si:ch211-165a10.2)
- bmpr2a (bone morphogenetic protein receptor type 2a)
- mapk12a (mitogen-activated protein kinase 12a)
- pak4 (p21 protein (Cdc42/Rac)-activated kinase 4)
- mapk14a (mitogen-activated protein kinase 14a)
- stk31 (serine/threonine kinase 31)
- pimr187 (Pim proto-oncogene, serine/threonine kinase, related 187)
- si:dkey-248f6.3 (si:dkey-248f6.3)
- ttbk2b (tau tubulin kinase 2b)

Identifier: GO:0004672
Parent terms: is a kinase activity; is a phosphotransferase activity, alcohol group as acceptor; is a catalytic activity, acting on a protein
Child terms with annotated genes: protein histidine kinase activity (1); protein serine/threonine kinase activity (479); protein serine/threonine/tyrosine kinase activity (20); protein tyrosine kinase activity (123); transmembrane receptor protein kinase activity (79); histone kinase activity (4); beta-adrenergic receptor kinase activity (1); cyclin-dependent protein kinase activity (17); protein serine kinase activity (44)
